MP_MULTINUCLEATED_GIANT_MALE_GERM_CELLS
Mus musculus, MSigDB 2026.2.Mm, Mammalian Phenotype Ontology

presence of large cells containing multiple nuclei formed abnormal opening of the cytoplasmic bridges that are part of normal germ cell division

Exact source: MP:0020550

Members (52):
Adad2 Adipor2 Ahr Akt1 Bad Baz1a Bcl2l2 Boll Bsg Ccna1 Ccne2 Cd59b Cdkn2d Cks2 Cnot7 Creb3l4 Crem Cul4a Cyp19a1 Dazap1 Elmo1 Far1 Fndc3a Gal3st1 Gamt
Gmcl1 Hadh Hip1 Hmgb2 Ing2 Insl3 Katnal2 Kpna6 Mir202 Nr2c2 Oca2 Orai1 Pafah1b2 Psme4 Rfx2 Scmh1 Scml2 Sgpl1 Sirt1 Sox30 Stx2 Tas1r1 Tbpl1 Tcfl5 Tent5d
Vps13b Zfp628
